disorganized photoreceptor outer segment
Mus musculus, Mouse Genome Informatics, Mammalian Phenotype annotations of single-gene genotypes

derangement of the pattern of the photoreceptor region that is rich in the visual pigment rhodopsin

Identifier: MP:0008586
Synonyms: disorganised photoreceptor outer segment
Parent terms: is a abnormal photoreceptor outer segment morphology

Genes whose perturbation gives this phenotype (36):
- Arl2bp (ADP-ribosylation factor-like 2 binding protein): Arl2bp<em1Visu>/Arl2bp<em1Visu> PMID:29718757
- Opn1sw (opsin 1 (cone pigments), short-wave-sensitive (color blindness, tritan)): Opn1sw<tm1Pugh>/Opn1sw<tm1Pugh> PMID:22674284
- Cngb3 (cyclic nucleotide gated channel beta 3): Cngb3<tm1Dgen>/Cngb3<tm1Dgen> PMID:19767295
- Bbs1 (Bardet-Biedl syndrome 1): Bbs1<tm1Vcs>/Bbs1<tm1Vcs> PMID:26216965
- Agpat3 (1-acylglycerol-3-phosphate O-acyltransferase 3): Agpat3<tm1a(EUCOMM)Wtsi>/Agpat3<tm1a(EUCOMM)Wtsi> PMID:28578316
- Bbs2 (Bardet-Biedl syndrome 2): Bbs2<tm1Vcs>/Bbs2<tm1Vcs> PMID:15539463
- Lca5 (Leber congenital amaurosis 5 (human)): Lca5<Gt(AG0283)Wtsi>/Lca5<Gt(AG0283)Wtsi> PMID:21606596
- Mfrp (membrane frizzled-related protein): Mfrp<rdx>/Mfrp<rdx> PMID:21810984
- Pcare (photoreceptor cilium actin regulator): Pcare<tm1Kpal>/Pcare<tm1Kpal> PMID:25616964
- Rorb (RAR-related orphan receptor beta): Rorb<hstp-2J>/Rorb<hstp-2J> PMID:37300435
- Mertk (MER proto-oncogene tyrosine kinase): Mertk<tm1Grl>/Mertk<tm1Grl> PMID:16901715; Mertk<tm1Gkm>/Mertk<tm1Gkm> PMID:12556419
- Tubgcp4 (tubulin, gamma complex component 4): Tubgcp4<tm1Rzh>/Tubgcp4<+> PMID:31209365
- Rho (rhodopsin): Rho<tm1Phm>/Rho<+> PMID:9020854; Rho<Tvrm4>/Rho<+> PMID:20207741; Rho<tm1.1Kpal>/Rho<+> PMID:21224384; 1 more
- Rp1 (retinitis pigmentosa 1 (human)): Rp1<m1Jdun>/Rp1<m1Jdun> PMID:25088982
- Rp2 (retinitis pigmentosa 2 homolog): Rp2<tm1.2Asw>/Rp2<tm1.2Asw> PMID:23745007; Rp2<tm1.2Asw>/Y PMID:23745007
- Clcn2 (chloride channel, voltage-sensitive 2): Clcn2<tm1Tjj>/Clcn2<tm1Tjj> PMID:11250895
- Rom1 (rod outer segment membrane protein 1): Rom1<Rgsc1156>/Rom1<+> PMID:20300562
- Rpgrip1 (retinitis pigmentosa GTPase regulator interacting protein 1): Rpgrip1<tvrm111>/Rpgrip1<tvrm111> PMID:28859131
- Rpe65 (retinal pigment epithelium 65): Rpe65<tm1Tmr>/Rpe65<tm1Tmr> PMID:17933883; Rpe65<tm1Lrcb>/Rpe65<tm1Lrcb> PMID:17933883
- Atp8a2 (ATPase, aminophospholipid transporter-like, class I, type 8A, member 2): Atp8a2<tm1Rsmy>/Atp8a2<tm1Rsmy> PMID:24413176
- Ptpn6 (protein tyrosine phosphatase, non-receptor type 6): Ptpn6<me-v>/Ptpn6<me-v> PMID:16505059
- Fam161a (family with sequence similarity 161, member A): Fam161a<Gt(462E7)Cmhd>/Fam161a<Gt(462E7)Cmhd> PMID:24833722
- Lztfl1 (leucine zipper transcription factor-like 1): Lztfl1<tm1e(KOMP)Wtsi>/Lztfl1<tm1e(KOMP)Wtsi> PMID:26216965
- Clcn3 (chloride channel, voltage-sensitive 3): Clcn3<tm1Tjj>/Clcn3<tm1Tjj> PMID:11182090
- Cd36 (CD36 molecule): Cd36<tm1Mfe>/Cd36<tm1Mfe> PMID:18288886
- Pde6g (phosphodiesterase 6G, cGMP-specific, rod, gamma): Pde6g<tm1Goff>/Pde6g<tm1Goff> PMID:8638127
- Cep78 (centrosomal protein 78): Cep78<em1Xjg>/Cep78<em1Xjg> PMID:36756949
- Pfdn5 (prefoldin 5): Pfdn5<nmf5a>/Pfdn5<nmf5a> PMID:20956523
- Cfh (complement component factor h): Cfh<tm1Mbo>/Cfh<tm1Mbo> PMID:17921253
- Bsg (basigin): Bsg<tm1Tmu>/Bsg<tm1Tmu> PMID:10967074
- nr (nervous): nr/nr PMID:1196386
- Prph2 (peripherin 2): Prph2<tm1Nmc>/Prph2<+> PMID:11978760; Prph2<em1Sal>/Prph2<em1Sal> PMID:37914688
- Rs1 (retinoschisis (X-linked, juvenile) 1 (human)): Rs1<tm1Sie>/Y PMID:17652759
- Mfsd2a (MFSD2 lysolipid transporter A, lysophospholipid): Mfsd2a<tm1Dls>/Mfsd2a<tm1Dls> PMID:27008858
- Prom1 (prominin 1): Prom1<tm1.1(DTA)Toko>/Prom1<tm1.1(DTA)Toko> PMID:25414197
- Cerkl (ceramide kinase-like): Cerkl<em1Gmar>/Cerkl<tm1.1Geno> PMID:32658961
